CCDC43 (Homo sapiens): relations recorded in curated interaction databases

CCDC43 interacts with ADRM1 (BioGRID) [PMID 32278016]; AHR (BioGRID) [PMID 33961781]; ANAPC16 (BioGRID) [PMID 33961781]; ATG16L1 (BioGRID) [PMID 30196744]; ATP5PB (BioGRID) [PMID 33961781]; BBS1 (BioGRID) [PMID 33961781]; CDH1 (BioGRID) [PMID 25468996]; CLRN3 (BioGRID) [PMID 33961781]; DOK4 (BioGRID) [PMID 33961781]; DYNC1LI2 (BioGRID) [PMID 28718761]; EWSR1 (BioGRID) [PMID 24999758]; FCGRT (BioGRID) [PMID 33961781]; FHIP2A (IntAct) [PMID 34882091]; GOPC (IntAct/BioGRID) [PMID 26186194, 28514442, 33961781]; GSK3A (BioGRID) [PMID 36779422]; GSK3B (BioGRID) [PMID 36779422]; KLHL2 (IntAct/BioGRID) [PMID 25416956]; LRRK2 (IntAct/BioGRID) [PMID 24510904]; MED17 (BioGRID) [PMID 33961781]; MFHAS1 (IntAct/BioGRID) [PMID 29513927]; MRPS18C (BioGRID) [PMID 33961781]; MST1R (IntAct/BioGRID) [PMID 35384245]; NAA40 (BioGRID) [PMID 33916271]; PHKA2 (BioGRID) [PMID 33961781]; PNKP (IntAct/BioGRID) [PMID 26186194, 28514442, 32296183, 33961781].
CCDC43 interacts with PPP2R1A (BioGRID) [PMID 23443559]; RAB25 (BioGRID) [PMID 37232246]; RAN (BioGRID) [PMID 35271311]; RPS20 (BioGRID) [PMID 34079125]; SCML1 (IntAct/BioGRID) [PMID 26186194, 28514442, 33961781]; SCNM1 (BioGRID) [PMID 33961781]; SMAD4 (BioGRID) [PMID 33961781]; SPRTN (BioGRID) [PMID 33961781]; TAGAP (BioGRID) [PMID 33961781]; TINF2 (IntAct/BioGRID) [PMID 21044950]; TK1 (BioGRID) [PMID 33961781]; TXNDC9 (BioGRID) [PMID 33961781]; UNC45A (BioGRID) [PMID 33961781]; ZBTB2 (BioGRID) [PMID 33961781]; ZRANB1 (BioGRID) [PMID 35944360].